Therapeutic Target Database, literature-reported target

Drugs by highest clinical status
Investigative: ISIS 23559; ISIS 23544; 5-Bromo-6-methoxy-9H-beta-carboline (inhibitor); N-(4-amino-5-cyano-6-phenylpyridin-2-yl)acetamide (inhibitor)

Function: Acts as part of the canonical IKK complex in the conventional pathway of NF-kappa-B activation and phosphorylates inhibitors of NF-kappa-B on serine residues. These modifications allow polyubiquitination of the inhibitors and subsequent degradation by the proteasome. In turn, free NF-kappa-B is translocated into the nucleus and activates the transcription of hundreds of genes involved in immune response, growth control, or protection against apoptosis. Negatively regulates the pathway by phosphorylating the scaffold protein TAXBP1 and thus promoting the assembly of the A20/TNFAIP3 ubiquitin-editing complex (composed of A20/TNFAIP3, TAX1BP1, and the E3 ligases ITCH and RNF11). Therefore, CHUK plays a key role in the negative feedback of NF-kappa-B canonical signaling to limit inflammatory gene activation. As part of the non-canonical pathway of NF-kappa-B activation, the MAP3K14-activated CHUK/IKKA homodimer phosphorylates NFKB2/p100 associated with RelB, inducing its proteolytic processing to NFKB2/p52 and the formation of NF-kappa-B RelB-p52 complexes. In turn, these complexes regulate genes encoding molecules involved in B-cell survival and lymphoid organogenesis. Participates also in the negative feedback of the non-canonical NF-kappa-B signaling pathway by phosphorylating and destabilizing MAP3K14/NIK. Within the nucleus, phosphorylates CREBBP and consequently increases both its transcriptional and histone acetyltransferase activities. Modulates chromatin accessibility at NF-kappa-B-responsive promoters by phosphorylating histones H3 at 'Ser-10' that are subsequently acetylated at 'Lys-14' by CREBBP. Additionally, phosphorylates the CREBBP-interacting protein NCOA3. Also phosphorylates FOXO3 and may regulate this pro-apoptotic transcription factor. Serine kinase that plays an essential role in the NF-kappa-B signaling pathway which is activated by multiple stimuli such as inflammatory cytokines, bacterial or viral products, DNA damages or other cellular stresses.
EC number: EC 2.7.11.10
Class: mRNA target
Synonyms: Transcription factor 16 (mRNA); TCF16 (mRNA); TCF-16 (mRNA); Nuclear factor NFkappaB inhibitor kinase alpha (mRNA); Nuclear factor NF-kappa-B inhibitor kinase alpha (mRNA); NFKBIKA (mRNA); Inhibitory kappa B kinasea (mRNA); Inhibitor of nuclear factor kappa-B kinase subunit alpha (mRNA); IkappaB kinase (mRNA); IkBKA (mRNA); IKK1 (mRNA); IKK-alpha (mRNA); IKK-A (mRNA); I-kappa-B kinase alpha (mRNA); I-kappa-B kinase 1 (mRNA); I kappa-B kinase alpha (mRNA); Conserved helix-loop-helix ubiquitous kinase (mRNA)
Gene: CHUK
Target: IKKA messenger RNA (IKKA mRNA)
